Organism: Mus musculus
Source: DIANA-TarBase v9

Targets supported by HITS-CLIP (4):
Dazap2 Huwe1 Kmt2c Zfp800

microRNA: mmu-miR-1969
